Organism: Homo sapiens
Source: Harmonizome dataset GO Biological Process Annotations 2025
Set type: biological process
Association: gene-biological process associations from curated gene annotations
Measurement: association by literature curation

Genes (7):
- IL1B (interleukin 1 beta)
- IL6 (interleukin 6)
- LRP2 (LDL receptor related protein 2)
- PRKCH (protein kinase C eta)
- PRKCI (protein kinase C iota)
- SOX8 (SRY-box transcription factor 8)
- TNF (tumor necrosis factor)

Set: positive regulation of gliogenesis
Any process that activates or increases the frequency, rate or extent of gliogenesis, the formation of mature glia. (Gene Ontology, GO_0014015)
Link: http://amigo.geneontology.org/amigo/term/GO:0014015
